Set: FOSL2_A549_hg19_1
Species: Homo sapiens
Database: Harmonizome dataset ENCODE Transcription Factor Binding Site Profiles
Set type: transcription factor binding site profile
Association: gene-transcription factor binding site profile associations by binding of transcription factor near transcription start site of gene in cell line
Measurement: transcription factor DNA-binding by ChIP-seq

Genes (3174):
ACACA MED22 HBP1 GTF3C3 CREBL2 GNG5 THAP5 IPO4 TBL1X ALOXE3 SNORA16A ZNF546 MYO18A FCRLB PRKDC PSME4 ANAPC15 STX16-NPEPL1 XKR8 NNMT TFAP4 SCN9A SNORA70 AIRIM ZNF569
SEC14L1 GRSF1 TRIM9 DKK1 METTL15 TMTC4 PSTPIP1 FBXL15 METTL25 MIR7-3HG CARD16 TARDBP UNC13D SNX33 RNF166 LOC100288181 GPX1 CSNK1A1 LRP1 MICALL1 HNRNPUL1 KIAA0753 EXOSC4 MIR3913-1 EPN3
EEF1D SDHAF1 MRPL24 IL4I1 FBXO36 ZBTB7B ZNF341 ATPAF2 PSMD3 MAP2K1 SPRR1B AGTRAP MYBPH CGB7 MATCAP2 AGAP11 HIGD2A NAIF1 CSF1 DPH7 SMAD3 CHCHD4 AP3S2 SNORD77 DKFZP434J0226
TOMM70 FBXL9P FAM168A SRRT RDH5 NDUFA12 ZNHIT1 SYNGR4 RAP2B TGS1 SMAD6 TCIRG1 NDUFC2 SLC16A5 TRIM34 SIT1 TCHP EIF3I SFN ENO1-AS1 AMD1 PI4K2A AP2B1 CLPTM1 SNORD76
PLCB4 RO60 NIP7 ADRM1 GPRC5A DUSP14 H4C2 HSP90AB1 MYH10 BUD31 GTF3A RHOF SAMD4B KMT5A LRRC8E KDM1A GGCX DYNLL1 DPP9 GEMIN8P4 DNAJC25 SNORD114-20 SLFN12 SNORD114-6 NUMB
PRPF31 MIR4521 ZFP36L2 TAMM41 U2SURP TSLIG3C DBF4B IL15RA MMRN2 RPS15A CRADD DMPK EFTUD2 PUM3 VASN SNORD114-26 MIR4519 ADORA2B NOTCH2NLA MGME1 HADHB TMUB2 VPS29 CLPB EMC4
MRC2 FBXL18 RRM1 SOST ELF3 MRPL48 CCNT1 OSBPL8 OSGEP PNMT FBXW2 SNHG15 YAP1 HTR5A COPA PGP ZNF581 GDF15 SACK1E DCTPP1 UQCRH CCNC EMP3 EXOC8 TUBB3
WDR62 NUDT18 ATAD2 IST1 GTF2H1 DDX18 FDXACB1 LGALS1 SNORD15A DECR2 HSPB6 SLC45A4 SLC36A4 SCAF11 H2AC6 SAT1 RIC8B OGT ATXN7L2 RPS5 CARHSP1 SSNA1 DNAAF10 TIGD1 GUCD1
APBB3 TTC8 LARS1 ZNF837 TRIM65 IER2 ALG10 SNORA71B TAX1BP3 WASF2 CCDC138 IER5 ACY1 ACTR6 ALDH3A2 RAD52 TMEM259 FCHSD2 DDX21 RBM7 F2RL1 TRIP4 IRF2BPL LOC440600 ELK3
STYXL1 LINC00324 ZBTB37 MIR3913-2 ACTB GINM1 PAFAH2 POFUT3 RPS15 WBP4 DBNDD1 SULT6B1 JAG1 ZC3H10 LYPD1 ALG13 CD55 EPN1 CRYBB2P1 ARHGAP24 PSCA ZNF497 PLEKHA8P1 TMTC2 VEZT
GOLGA1 GABARAPL1 LOC100507250 DCAF10 HBQ1 ATP6V1G1 PARP2 NOP58 INTS12 UQCC6 IRF2BP1 GABPB2 HOXC10 TCIM TIMP1 RPL13A SNORD114-4 NR6A1 XYLB MIR554 SMIM14 LTBP3 TXNDC17 HROB ODAD3
B3GNT1 C11ORF48 UBALD2 CTR9 GTF2H3 MTG2 MTBP ZNF593 FTSJ3 NDUFS7 SAXO2 TANK CHMP5 CYFIP1 KRT8 CCT5 SNRPB RBPMS MYO19 PRPF6 SNORD114-24 MUS81 MAB21L3 LOC100289650 ARL8B
MC1R MIR1538 TAF15 DEDD2 GALK2 TRAPPC1 TRIM7 HNRNPH3 ZNF219 AFMID COX7A2L STIP1 GINS3 SDHAF3 ATF1 SRP9 U2AF2 B9D2 REPIN1 SMCO4 IFT74 EIF2D NEAT1 TUBA1C LRP6
SFR1 ARMC1 KRTCAP2 POGLUT3 MEPCE SNORA17A POLR2M ANKRD1 LYPLA2 CAMTA2 SURF6 DNAJC22 F3 FLACC1 NPAS4 ZNF76 FBXO22 HIC1 ZBED8L SDSL SRSF7 TNFRSF10A-DT ARL4A DNM1 MIR3191
LBX2 INO80B IGF2BP1 TGFB1 INAVA FASTKD4 S100A4 ABCA15P ID1 SCARNA16 LAMB3 GFM1 SRSF2 MRPL53 NSL1 ZCCHC7 MSL1 SPRTN UBE3B CAPNS1 BRF2 RDH13 POLD4 CAPRIN1 MARCHF7
FGD6 TNFRSF1A CFAP68 RHPN2 ZNF217 AHNAK2 PRKAG1 ADM SGPP1 KLF13 NMNAT1 CHLSN AGPAT4 MIR3198-2 ZNF362 ARNT DIDO1 BET1L MRPS27 BCAM ZNF34 COQ8B SLC35B1 GPR39 CCT7
H2AC21 PRC1 POR CPSF2 CLTC USP3 MCM4 AGR2 SNORD83A STMP1 RPL23 CCNL1 PAIP2 LRRK2 RAPGEF1 CATSPERG PPP1R37 EIF5 C2orf42 RPP14 SREBF1 FPGS RNU11 SLC16A13 GLRX2
KNL1 NDUFC2-KCTD14 SNORA50C LOC100507217 MAML2 SPMIP3 EFR3B CSPP1 RIN2 RAPGEF3 DNAAF3 UGT2B7 TMEM221 SPATA12 RANBP2 PLEKHJ1 TRIM41 YWHAQ SBK3 ANO6 HELZ HIBCH TUBA1A PTPN6 PAFAH1B2
STAT6 TOR2A SRRM1 IGHMBP2 LOC399715 SAR1B POLR3F ADCK5 PRR11 DHRSX TNFAIP1 CLUH BBS10 SLC33A2 NTN4 CYBC1 PRCC SNORA10 UTP6 THAP8 MYO9A CDC26 MIR4754 OSER1 POLR2L
NUCLEOLIN MRPS33 NUP188 HSPBAP1 MFAP1 MIR4451 SRGN UBXN4 RPS9 SH2B1 XRCC2 SNORD2 TUBG2 SNRNP27 ITIH4 SUGCT MAP4 PPME1 MEF2A STX10 PDLIM2 THEM4 ALKBH2 BEND6 SHC3
PPM1G FBXW5 C11orf68 AP5Z1 RBL1 PHF23 PSMC3IP SNX17 SLC35B4 GDF9 TBC1D13 BAG1 EXD1 MMP10 MEGF8 CLK1 DTL YWHAE ZNF565 CLSTN1 USPL1 TYSND1 ALCAM CAPN2 MALT1
GATAD2B MIR4258 ZSCAN31 FTL SNHG9 DUSP12 MIR663A POLR1H SERTAD4 TMSB4X CNOT8 UTP25 DNAJB12 MYL6B MAFA GLTPD2 ASPH SFT2D3 TM4SF1 BCL2A1 DISC1 ZMAT2 DIRC1 IL18 PSMB7
GLOD4 LINC00482 PLEKHG4 BORCS5 LINC00114 ATP6V1D SCNM1 HAGH SERPINE1 FMC1 TTC41P API5 PMEPA1 CCT3 ATP5MF CRBN CPSF3 RCN1 CLCN3 VTRNA1-3 USP9X HSPE1 SLF2 ABLIM1 ZNF786
CYB5D1 ZNF276 PCYT1A MRPL21 MAT2A RNU6ATAC CRH ITGA2 MTIF2 SLC25A16 ASXL2 MFAP4 C9orf43 GPAT3 TENT5B GATC SNHG20 VPS37B MRPL12 SPPL2A TUBB6 RPL37A YPEL4 EIF1AD LCMT1
DTWD1 NUFIP1 SRCAP TSFM HEXA-AS1 KRT7 SNX5 CSGALNACT2 NR1H2 DAW1 SYNRG SNORA21 PLEC SERPINA3 NOP2 CLLU1 LINC00862 THAP1 GPALPP1 RIPOR3 KMT2E CCDC47 PWP1 CYCS SNORA78
MIR301A POLR3D KEAP1 TRIM6-TRIM34 ZNF268 COX19 FADS2 MIR320A CHRNE ARL2 LINC03042 SLC39A13 GOT2 RETSAT MROH6 PPCDC ST7-AS1 NUP205 WDR81 SH3RF1 LOC648987 UGDH SNRPD2 ACD MMP19
USP42 TRIM28 QTRT2 SNORD44 CLU TXNDC9 COG4 LSM10 LSM14A MYNN SLC3A2 MIR3143 SNORD114-27 RMND1 TRIM6 ZDHHC17 OR56B1 RNU4ATAC PLAA PRKRIP1 REXO4 MIR4649 IL24 LOC730668 RCOR3
SELENOI PLCE1 RPS16 PHLDA2 VAMP5 GSTP1 LRCH4 CCDC77 MAP3K11 TXNRD1 PARK7 PRICKLE3 MAN2C1 HPS5 VMP1 LEFTY1 ARID4B RRP12 SRSF9 BLTP3B APOH RAB4B ASCC1 ACYP2 LNP1
KDSR UBE2B SH3RF2 ZNF350 EXOSC6 TCF25 KMT2D SF3B3 PPP1R14A TRMO AXL GADD45B MLF2 CUTA INTS1 AKR1B1 LIN9 RELT MCEE ATG5 FAM86EP H2AC20 SNORA64 KYAT1 FAM184A
IMP4 ZFP91-CNTF RBM28 RPS6 ZNF235 SGMS1 MIAT KYAT3 ZNF8 DMAC2 TMEM208 COPS4 RNASE4 DNAJC27 KLHL27 JUN TSPAN15 CDCA8 IER5L DDX3Y ZKSCAN5 MRPL20 TRIM47 AJM1 PAK4
RGL2 ACOX1 RPLP1 H2BC5 EIF4E BCKDHA FRA10AC1 SREK1IP1 MIR1208 LRRC46 B3GALNT2 MVK CHI3L2 ANAPC2 DNAJB1 MTRFR VNN1 DNAJC5B KLHL12 SLC22A4 ITFG2 UBE2L6 LACTB LSM12 MRPL46
NDUFAF5 PRRG2 TMEM79 MTOR MED18 LOC100506746 H2BC12 LY6K WDPCP TGOLN2 LOC652276 POLR3E SMG9 PIP4K2B SLC25A10 HID1 NPLOC4 SMARCA2 CMC2 GSG1 P3H4 SCRIB NAPA NEURL4 RAB34
MIR3926-2 ZC3H15 GLIPR1L1 JUNB RBM4 ZNFX1 PTGS2 CEBPD SHC4 PON2 LOC100287944 ZNF579 NDUFV1 AURKAIP1 CRAT ZNF143 YPEL5 GAS5 BORCS8 RRP15 SPTBN4 RPL13 FGB CCDC80 NBL1
DPY19L4 ADAM17 RPL26L1 TMPO USP32 CGB8 CXCL2 TRIM8 SNPH SLC20A1 DUSP1 RAD51C NRBP1 SLC25A6 LOC728819 NF1 TRIAP1 SNX29 MRPL33 VAMP4 TMEM144 EIF4A2 SNORD28 PLPP2 DDX50
MIR583 HAUS2 RUNX3 RPS11 CPNE1 BORCS7-ASMT OXSR1 KLHL41 ELL VTRNA1-1 SUMF2 NR4A1 COX11 MIR4749 OGFOD2 MIR141 MAML3 DOLK SLC35G2 DUSP23 UGT1A6 RPS19 CAVIN1 PSMD9 SCN4A
SNORA3A PUS1 STK10 B4GALT5 ZFAT ISCU PLK2 PPIL3 LINC00339 HSPA2 VIM CAPS2 CD14 H1-3 MYC PDAP1 EGLN1 HNRNPA0 INF2 SIRT2 SGSM2 CDIPT GPAA1 HSPE1-MOB4 TPR
SLC9A8 R3HCC1 RAB30 PTP4A2 RIPK4 UNK BCL3 TK2 H2AC12 SNORD25 CNPY2 ANKFY1 HEXIM2 SLC39A10 CNTN1 ATP5MF-PTCD1 PHB2 TNFRSF10A DYNC1H1 ATR MAMLD1 RSAD1 MRPL58 PIH1D1 CTSA
SNAP25 H4C4 TRAF7 HRCT1 RTTN CPNE2 RTEL1-TNFRSF6B TMEM245 SNORD114-31 RPS27A TRMT112 RHBDD1 RRP9 GALE RPL15 H3-3B C8orf74 ALKBH3 LINC01547 SNORD101 HMGA1 RHOBTB2 CASKIN2 RPL29 EEF1A2
COL7A1 ZC3H4 SACM1L PRADC1 ENTR1 PRMT1 TIGD5 C10orf88 CIAO2A RPS7 KHK GUSB GABPB1-IT1 ABCB8 TAF5 TWF2 PRKCSH UNC45A FOSL1 ZSCAN21 LASP1 CARD8-AS1 PTGES2 MBTPS2 MUC1
CASP7 LOC100289230 WNK1 POLR2A MIR4733 ANAPC5 CARD8 KPNA7 SF3B2 MAP3K12 ZNF394 ELF1 EEF1AKMT3 CHCHD7 TDP2 AMOTL2 ALDH2 TGFB2 GBE1 CYP2R1 BCL2L12 CDK10 DCAKD TFPI MRPS7
KIFC3 PDE12 ZMPSTE24 PDE4D AMT ZSWIM7 XTBD1 AP1G1 LIMK1 MAST2 GPBP1 PTMA VGLL3 DIMT1 SNORD43 ULK1 SH2D5 SYMPK FBXO17 OSGIN1 MFSD1 PEMT BLOC1S1 FAM53C ZFP91
RPS2 H2BC11 ZKSCAN1 EFCAB7 ACTN4 FOXA2 CSKMT H4C1 IFRD1 PSAP AHSA2P SNORD42B RBMXL1 METAP2 ZNF580 TMEM147 RHBDF1 RBM4B ZNF233 COA3 RPL3 PIF1 KMT5C MAP1LC3C JMJD4
HSPA9 ADAT2 PFDN5 OSGEPL1 USP30 BCAT2 ST7 CTDSP1 MIR4440 POP4 MYBBP1A NAGK LMNB1 MTHFR RRM2 MYDGF FOXN2 ATPSCKMT PFKM MPND RANBP6 DVL2 TBX3 NCAPD2 TRAPPC12
PSMA4 INO80 TCP11L1 MAN1B1 NACA CIAO3 AAAS LGALSL MIR7-3 JADE2 ZNF460 PEX13 PDZK1 RBM42 EIPR1 SLC25A11 AP2A1 FAM111B TMEM101 TMEM94 CCL26 PSAT1 STOML2 JADE1 CYB5B
RPPH1 MFSD12 POLR3B PFN1 ZNF3 DENND3 VEGFC TAOK1 ZNF335 LUC7L SLC49A3 TM4SF20 NEIL3 SEC13 RND3 NCEH1 OSBP EIF4G2 SNORD49B LONRF3 CIDECP1 CEMP1 SNORD49A H3C1 ABHD2
RNF168 SNCG HILPDA TSEN34 DHX32 CIC ABCA3 STX1A RNF139 HAX1 RHBDD3 HNRNPF MIR4653 HSCB TMEM179B CHMP4B LOC100131691 SNAP47 ARC C8G DDX46 CSNK1G1 MCL1 TMEM205 C1orf216
PBDC1 PTPN1 PDCD6 BTAF1 DST GTF3C5 EMG1 NUAK1 LOC100505795 INO80C AIFM2 SPHK1 FGFR4 CHST11 MLEC RIF1 HSP90B1 MRM3 PLK1 AP2S1 DHX40 SUCLG1 ZSCAN32 TIGD6 MED25
NUP62 MTERF1 TEN1-CDK3 CASC3 FNBP4 TK1 HIKESHI ZNF570 ZNF503-AS1 OPA1 UBALD1 AGFG1 TNFSF15 ATN1 ERH P4HB NR4A3 NACC1 ZNF805 DDX5 ZNF674 LPIN1 ZNF282 TBC1D12 MIR1260B
H2BC4 HOXB7 CBX3 CCDC57 KIF18B MAP2K3 EMP1 SNORA48 CUL3 DDX42 NFYC SLX9 LINC00242 ZBED2 SFXN5 RABAC1 CTTN SNORD61 MCOLN1 FANCD2 C20orf141 EHBP1L1 CLCN4 KIAA0513 POLD3
ADGRF4 IREB2 FBXO46 EIF3G PPIA PGS1 TTC9B SPSB1 BCL9L SNORD114-23 MIEN1 FLRT2 PIKFYVE ADAM15 ZNF770 COPS5 TMEM234 SNORD16 SNAR-G1 SULT2B1 TADA2A GRK4 POLG2 ABCE1 OSBPL10
MIR4638 NBR2 NUDCD1 IL20RB CYP20A1 MIR3189 LOC100294362 SOCS5 SLC25A25 ATAD2B C19orf47 FLII DNAJC9-AS1 RCC1 RARB NFATC2IP NFE2L1 SF3A2 H1-10 ETV5 PRR12 PINK1 ECM1 HMG20B EDN1
EXOSC5 SCARNA27 GSR ST20-MTHFS IL6R DHX9 SERPINB8 MIRLET7A2 CDC37L1 SAAL1 MIR4531 TRAPPC3 GDPGP1 RAET1E MRPL35 CYP3A5 SVIL IDE EIF4B MRPL13 TMEM237 NFATC2 SNX30 MDP1 THAP4
GABPB1 SNORD31 SMG8 RPL12 RPSAP52 RBPJ LRSAM1 LRRC59 RIC8A LINC02875 EIF3F RPL26 HIRIP3 LOC100130880 CACNA1H IGFBP4 CEBPB SARAF SLC5A11 MGAT5B SPECC1 MIR760 ANKRD40 CDK11A GBA1
ECH1 VCL MIR549A ANAPC16 UBE2M BTG1 ZYX LINC00235 NCOR1 NRP1 SMG7-AS1 MIR4715 ANKRD30BL VMA22 C10orf90 THUMPD1 SIX5 CHAF1A UBE2Q1 CFDP1 UFSP1 WARS1 SLC44A1 MNAT1 RECQL5
MTF2 VPS28 MRPL30 DNAJC2 ITPR1 HCFC1R1 KDM3B PUS10 TNFRSF12A CPPED1 LOC284080 ZNF285 AASDH EFNA1 CCNI SMARCD2 SRSF5 MIR4439 USP15 TMEM239 TTLL13 SCARA5 PRDX5 SPHK2 GALM
MIR3936 YWHAG UBOX5 FAM216A DRAP1 S100A3 TMSB10 FAAP100 CENPO BLCAP SRP54 PSMD11 CDK11B CTU2 RBBP5 SNHG3 CREM ATF5 FLRT3 DGAT1 KRT80 CNPY3 MIR92B ANAPC10 ACLY
AAR2 RUSC2 PLS3 ZBTB5 ATP2A2 ELP3 IRF2BP2 SPAG9 ETNK1 TMED2 NFKBID CTU1 ITPKC RERE TBC1D17 DRG2 RASAL2 FOXA3 TLCD1 SOCS3 GAPDH DENR DDX60L FOSB DIPK1B
MPLKIP PHF19 ITGA5 TUBA1B C11orf86 H4C8 PTEN EIF5B ALG2 TMCC2 PTRH2 DLG4 MIR3175 TOP6BL SPOP EHD2 STRADA CIZ1 LOC644656 LAT2 TMEM92 CSRNP2 ATG101 NEURL2 MDH2
ADPGK HGS CCDC88A PTPRH TMBIM6 MRPL44 LOC100126784 MITD1 LINC00111 SRPX2 MST1P2 TGIF1 ABTB2 KRT18 PCNX3 PADI3 GPC1 HNRNPA2B1 APRT NUMBL PEAR1 MORF4L1 CHMP2A SLC7A2 THSD1P1
NEU1 ZNF227 TRPC4AP CNP DZANK1 LOC645513 MXD1 RPS26 MRPL16 ITGB1BP1 TSKU ANP32E SKIL KDM5A LMCD1 GFAP POLR2C RBM27 RNF44 PTPRN ILF3 FGA BFSP1 KANSL3 SNORD18A
APOBEC3B LARP4 FADS3 CRABP2 MRM1 SNRPA1 RASSF10 NDUFB10 KAT7 TJP1 USP36 FASTKD5 RAN RDX ANKLE2 EIF5A2 NUP107 RNFT2 FAM114A2 OXTR MYL6 KIF20B GATA3 SNORD60 SNHG12
MYOF ZNF252P NIBAN2 TVP23B CALB2 SLC17A7 ODAD4 ABHD15 CDK5RAP1 ADNP ARPC5 NSA2 PAK1 FTH1 PPP1R15A BMAL2 INTS10 LNPEP RAB11A RAB4B-EGLN2 SACK1D SCAMP3 EIF2B4 NQO1 RAB27B
NFAT5 SLC38A10 ZNF221 MED13L MIR100HG RPLP0 MED29 ATF6 PURB SCOC PRR19 ABCC2 GAB2 DCTN1 SEC16B DDX55 SNORD114-5 LOC643770 THOC6 CT62 ABHD4 TOR1AIP2 PRPF4 PTK2 SNORA14B
VAPA PCM1 PDZD7 TM4SF4 ASB9 TRMT13 KHDC4 INO80B-WBP1 CEP131 ZNF252P-AS1 TLR6 GTF3C2 RAB37 AKR1B10 SNHG1 MAD2L1BP ZNF148 MIR30A HJURP CDK4 PDCD7 DCPH1 GRAMD1A GALK1 RBM12
VAT1 MIR4462 SNRPB2 SLC7A6 KCTD10 LOC100287036 ZC3H6 BANF1 ARHGAP23 THAP10 COX20 PKM ATAD5 PLEKHG2 ENO2 PCID2 TRMT1 ORC5 ZNF302 MIR3190 HEXIM1 SNORA17B INAFM1 ERLIN2 F11R
BRCA1 HEG1 PAFAH1B3 SLC39A9 COMMD4 CCDC107 TP53I3 IPPK PEX39 ELL2 GPS2 KLRC3 DAGLB PRR7 C2orf68 PITPNM1 STK40 TSR3 COQ10B MANBAL MAP3K8 RPAP3 ELAC2 PCBP1-AS1 CCT4
SNORD74 NRSN2 BMS1 ADISSP TMCO1 NRAP RPL13AP5 ABHD12 C1RL C18orf63 SNORD75 NKIRAS2 LACTB2 EXD3 ABCA17P SLC3A1 CLIP1 CALM1 LEKR1 VTA1 SHTN1 LSMEM1 LOH12CR2 MFAP3 PRDX1
NUP42 ZFAND2A UTP3 GORASP2 PHF12 SGMS2 RPL28 SNORA57 AQP5 MIR4492 COL8A2 SPNS2 ZDHHC7 MDK EPB41L4A-AS1 AKR1B15 BORCS7 RAD18 LOC100270746 DDX3X TLE3 STAG2 DHRS13 C10orf95 NDRG1
RBMS2 SLC5A6 NSUN4 CLHC1 SLTM CPA4 PTBP1 NAA20 TXN ANGPTL4 QPCTL PCNX2 F2RL2 S100A10 MIR3184 CORO6 SYAP1 MTHFD2 GADD45A GOSR2 MRPL51 SPOCD1 FBF1 AOPEP ADAM19
CCDC59 CDHR4 MZF1 RFX3 CEP89 RAB35 PRMT3 SPRED2 RNF34 APOE GRN RHCG ERLN KPTN PEA15 SNORD26 KLC2 TMEM242 PTRHD1 SPSB2 PAPPA CWC27 ERP29 ZFYVE27 ITGB2
ETFB LOXL4 NABP1 MAN2A2 ZNF554 SPATA2L TCEANC APEX1 RGS2 DYRK1B CPEB2 GFUS SSBP1 LEO1 ZNF827 SSC5D RPS12 SLC4A1AP C17orf75 ZBTB25 BDKRB2 CCAR2 PPP2R5B AFG3L2 SMG5
RCE1 ARL16 GON4L SNORD114-28 PHAX ETAA1 KAT5 TMEM238 RETREG2 LRRC57 CACNB3 SNORD12B TPI1P2 MTMR2 NUP133 UBE2D2 C12orf57 NBEAL1 MRPS23 SNRNP35 ADORA3 CHEK2 LINC00474 RPL38 WDR75
NUP85 FIGLA DMBX1 CIB1 MIR663B AJUBA BTBD19 LOC100630918 XRN2 WDR36 GNPDA1 TTC1 MED11 CYP24A1 JMJD6 UCN2 PLOD3 MAPK3 EIF2S1 CNST RAD9B MIR935 MAP7D1 CALM2 MIR4426
AQP3 TRMT61B SCAF1 RHOC B9D1 SLC7A11 RND1 ZNRD2 PLD1 MIR4651 EGLN2 ARHGEF17 LOC100286922 PER1 FASN DNAJB2 EEF2K COASY RNF213 F2 GIT1 LIG1 KRT19 FAM227B COXFA4
TFPT VWA5A FXYD2 MYG1 C9orf72 MDC1 ELP5 ZCCHC8 SSBP2 MRPS24 PIGO MIR22 TMEM248 WDFY1 ZSCAN22 MYO1E MEIOB DEDD SF3B6 RNF167 LAMC1 ASAP1 MIR4669 SAMD9L MOGS
RASA2 SOX13 DDIT3 CENATAC IGFBP3 MIR21 MRPL27 RNF10 PRPH2 GLS CEP120 HAS2 DHRS3 N4BP2 PROSER3 ZNF461 ITGB8 MBOAT7 DDX39B DDIT4 SLC35A4 SNHG29 PCMT1 FOXJ3 ATRAID
ZNF655 CD68 SAE1 GPN1 FADS1 ALG10B MIR4738 PRMT5 LOC100289361 KIF11 FUS MIR4523 ID2 WDR25 LOC100288842 ALDH7A1 TCF7L2 TM4SF19 MYRF-AS1 GPX4 LMNA GPRC5C SARS2 H2AC19 SCARNA2
TOR4A PPP1R35 TAF6 AGBL5 SRSF1 ALDH3B1 PTPN13 DOHH ATG4B IRS1 ARPC3 COQ10A RBM14-RBM4 SNORD35B WDR74 SNRNP70 ITGB3BP IGF2BP3 CELSR3 LRRK1 GSTCD TEN1 PSMC4 HSPD1 ITGB1
CSNK1E C8orf33 ZBTB47 MIR22HG CCDC198 MPP3 KBTBD4 RHOQ HDAC7 ROCK2 GYS1 SF3A3 CCDC97 PLS1 ANXA2 SELENOT FURIN RASSF3 ZMYND11 C19orf73 SNRPE DYNC1I2 AKT3 TLN2 CACYBP
ACADVL ODR4 KBTBD7 NFKBIB UBXN6 SMARCD1 RAB5B PPP4R3B RBM25 NCSTN POLR2J4 PAQR4 OXLD1 PSMD1 CDC16 SMARCAL1 GLUD1 SNRPA NDUFA13 INSM2 REEP4 SLC38A2 LOC729506 ENY2 ZCWPW1
GPN3 NKIRAS1 ASB16-AS1 MARCHF4 GLCE KLHL4 CDC25B BIRC6 ABCC3 TUFM MEIS1 CRY1 LGI4 SNORD114-21 LOC100128531 APOC1 VRK3 CLEC11A ST20 NAB2 CDK5 INTS2 MIR548AD GLI1 TMEM87B
DGUOK TNFRSF10B NEK2 MIR3193 COQ4 MALAT1 SNORA71A ZSCAN25 MRPL40 ARID1A TSR1 TIMM17A TM9SF4 MAZ MAP3K10 BRAF MIR3148 GPR20 NECTIN2 RNF216 THAP9 RBM39 UQCRC2 RDH12 RUVBL2
SNORD22 NFE2L2 RAET1L SHLD2 PSD SNORD24 ADRA1B THEM6 TIPARP TSSK6 ZNF696 SYP HMG20A PPP2R2A ZMIZ1 OSMR NEBL GPR3 CKAP5 PAF1 SLC67A1 S100A6 CCDC9 TSC22D2 ID3
ZNF250 PDCD1LG2 PVR IQCN ANLN MLLT11 TPM2 ZNF417 IBTK LOC100132356 VOPP1 TSC1 SMG7 EIF2B3 CAB39 HAUS6 SNORA44 IMMT SPATA33 SETD5 NR5A2 NCBP3 DCP1A MTMR9 E2F6
SNORD4B RPL31 CALD1 GEMIN7 DTNB RRS1 ANTXR1 VAV2 H4C5 NBR1 TOMM6 GFM2 DSTN WRAP53 NEK9 PCBP1 ANKRD46 MRPL38 BMS1P4 MED17 RPL19 SPEF1 SNORD50B AEN CRYZ
CMSS1 MRPS11 USP53 HNRNPL NOP53 EIF5A CHP1 RRAS CEP290 URM1 STX3 RMRP FBXO11 AFF1 FAHD1 EPB41L4B EMC6 PCNA-AS1 DDX23 VTRNA1-2 PLOD2 BORCS8-MEF2B MIR4470 NDUFS3 PPP2R3B
PGD B3GAT3 MPV17 VPS9D1 MTCL3 LINC01011 PSMC5 ING1 MYADM FBXO24 BAIAP2 ATG9A DISP1 RPS21 MPP4 MKRN2 MAP4K1 RPL36 PPP1R14B RFXANK WWTR1-AS1 SMPD1 WDR31 RPL18 FANCG
FKBP10 IGFBP6 NEXN KRR1 RPS29 ME1 SEC61B SIPA1 UBQLN1 SAP30BP MAPKAPK5-AS1 LRRC49 SYNC TGFBR2 ATXN2L ADAMTS17 PDE4A ADPRM NMT1 SLC30A5 FNIP1 KLC1 CLCN6 EDC4 RPL24
DNAJB3P CENPU RBM15 GLRX G3BP1 CCN2 PSME3 TTC32 RGS5 ISG20 TMPPE SPAG7 RBM19 H2BC18 HERC5 SNHG7 PC SMC3 RNPS1 SOX15 GPR87 ASB5 ZBED1 FAAP20 ATP5ME
RPH3AL CCND1 MPHOSPH10 RPRD2 GLIPR1L2 FLJ13224 ILF2 GSK3A FBXO27 JPT1 SLC25A45 IL31RA NOXA1 NOCT LAS1L EFL1 PIP5KL1 VGF LSM3 KLHL20 NR1D1 CD2BP2 ZNF668 AZIN1 SNORD45B
MAGI2 MOB4 MIR2117 UBAP2 CUEDC1 COG8 VIRMA PRECSIT CHRNA9 GIN1 COPS7B EIF3M SGK2 TTC19 ZNF260 PCGF2 DDX59 ZNF575 DUS1L ERCC1 UBB ZNF860 RPGR SRI PLD3
MIR4727 EFHD1 GNPTG ANG PIGL ABT1 SNORD27 AKT1S1 SYT7 RPL4 SNX1 PPM1B PANK2 MICALL2 MTMR4 PTGR1 LRRC8A PPIEL ECI1 BNC1 MRPS31 MYH16 TTI2 MTMR11 CAMK2D
NOP16 LOC145783 SHC1 TMTC3 RPL10A MIR4472-2 PKP3 ARL4D EIF4A3 PER2 XKR9 PLAU SRSF4 ORMDL3 WDR11 SNORD35A SNORD139 CCDC121 LINC00239 PSMD14 SNORD114-29 EDN2 TMEM105 TES DBP
EME1 C19orf33 PNKP WDR55 PITHD1 MMAB PAN2 AAGAB PBLD MELTF ZWILCH DYNLT4 UBA2 TMEM184A LENG8 RSPH6A SCAND1 DIAPH1 NAP1L1 CDK12 MAPK8IP3 ALKBH5 ADPRS LONP1 KLLN
LINGO1 PSMD5 C1RL-AS1 MISP TRIM16L C11orf71 ZNF326 CEBPE COL1A1 GHRLOS DDI2 SLC33A1 C15orf40 LAMB1 C19orf48P NEK1 H1-4 KDELR1 ABCB6 TRIM5 ATP6V0A1 SNORD104 NFX1 PLEKHN1 PPP4R3A
TMEM95 LINC00473 TRIM25 FAAP24 AHI1-DT IL7R HGD ADAMTS10 IFT20 MIR4764 POLG FUNDC2 C2CD5 CDC42SE1 PPRC1 RPL41 ZFP36 INTS7 SNORA67 CSRNP1 CCDC83 LOC91450 PRPSAP1 NME2 STX16
TRIM67 HAPLN3 NFKBIA HEATR1 TSACC PMPCA FGL1 BBC3 TMEM43 BECN1 TMEM160 B4GALT3 DMAP1 SPARC SNORD68 HINT3 ACTR3 VEZF1 ENDOV RP1L1 ESRRA NPC1 HES4 ARAP3 TARS1
RAB13 G6PC3 TEAD1 NFYB SNORA71D MSANTD4 JOSD2 PLP2 SDAD1 RPL6 CDKL3 PLAUR ARL1 TCF12 IFT46 MED15 DNAJB9 MKLN1 PLAAT3 PSMB4 TYW3 GGPS1 AP5S1 ST8SIA1 BANP
ABCA12 NUF2 SPR UTP23 GARS1 SPRY4 ZKSCAN2 CFAP418 SOCS7 TUBB4B ARHGEF1 HMGCS1 GIGYF2 RCOR1 HPD GOLGA3 RAC3 BAG3 COTL1 CENPN KDM3A EIF2B1 RIN1 ALMS1 OCIAD2
C19orf12 VDR ST20-AS1 CCT2 MAFG RGL1 BLOC1S1-RDH5 ZNF524 KAT8 PSMB3 HDAC4 DDX1 YIF1B POC5 NOL12 CDC42EP4 COX16 SETD7 LOC286238 RBMX GCN1 ANTKMT KCTD5 JAK2 AXDND1
SYVN1 DHX8 TOMM20 MSL2 MDH1 ENDOG SEZ6 LOC100268168 BIRC2 TOR3A H2AC4 RELB TRUB2 BCAR1 RELA SINHCAF NAPB HNRNPR RPL23A PTPA MIR200C NAT10 TSPAN4 ETV2 SLC7A5
TGFBI ARMC5 PARP4 BNIP1 JRK TMEM18 CAMTA1 ATG16L1 CLDN7 CAV1 LURAP1L LZIC TFPI2 DMXL1 CTNNA1 NARF GID4 NSMCE2 LOC100505622 PPP1R15B INO80E AKR1C3 MRPL11 COPS2 NANP
CHRAC1 CHFR SUPT7L METTL1 SIAH2 AAK1 L3HYPDH SLC27A4 RHOT1 MAGI2-AS3 ZNF789 ZNF274 SACK1G P4HA1 NRAS ZBTB4 WASHC4 ESRP2 LRRC37A3 MIR1288 DNAJC7 LDHB TRIP6 SERTAD3 CCDC43
CLDN16 ESF1 CAP2 NOL10 COMMD2 ERBB3 TPD52L2 TMEM65 TIMCC ETFA BHLHE41 PTP4A1 H2BC21 KCNB1 KDM4C AKT2 SENP1 TM4SF19-DYNLT2B KLF4 INTS8 TOMM40 GMEB2 KDF1 PCNP UBTF
ACOT13 GSPT1 LOC728084 GPATCH1 FADD PPP2CB WASHC5 GLB1 CMIP MAPKAPK5 CLCF1 AVPI1 THADA DNAJC25-GNG10 CNPY4 DAPK3 KCTD20 SIRT4 PPP6C ANXA11 NUFIP2 OVCA2 MRPS15 KIF21A SNORA13
ECE2 ANXA3 SLC6A17 PHLDA1 RTEL1 SNORD1C DDX41 SLC1A5 SBF2 SNX16 KICS2 BIRC3 SNORD50A AHI1 OPA3 EZR SAMD10 ATP6V0D1 ATP8B3 SASS6 MAFG-AS1 TOB2 NEK8 PA2G4P4 SPTY2D1
IMP3 RPN2 EID2B SNX22 HRH1 ZNF174 RANGAP1 CSTF2T ATF3 UQCC3 TSNAX SRXN1 PAXX EIF4A1 DAGLA ZNF446 MDM2 ELMOD3 CLNS1A CATSPERD CUL4A EEF1A1 SIN3A PEX12 SNORA9
THBS1 TRAF2 ST7-OT4 NAA16 ENO3 TPRKB KPNA4 DDB2 OLMALINC EIF1 MIR4645 ZNF646 ZFP14 ZFAS1 VPS72 CYRIB INTS5 EPCAM MIR4323 H3C13 UCHL5 SKA2 KLF9 CAPN15 MYH9
XPC FOSL2 MSANTD3 GOSR1 TNS4 MIR193A ZZEF1 MEAK7 PELP1 PSMG3 ATE1 MAPK1IP1L SNORD114-30 MIR4505 DPY19L3 CNPPD1 RSL24D1 POP7 TIMMDC1 DNAJC9 NSRP1 SNHG5 TBL3 APOBEC3C RPP25
DLX4 INSL4 MIR4530 HSPBP1 SCYL3 ISG20L2 NUDT19 TMEM106B TBCB HCG11 DCTN4 RPS3 INTS4 TRIP12 KNTC1 SLC50A1 C5orf15 ZSWIM4 CFL1 ACTMAP INTS14 ENO1 FEM1B TOR1AIP1 PLAG1
TSNAX-DISC1 MIR936 SUPT5H SLC4A2 ARL14 RACK1 FBXO34 LINC00313 SLC49A4 TMEM68 SCAMP2 HMGXB3 MRPS12 LETMD1 BAZ2A ZFAND5 UBE2R2 TRAPPC9 TACO1 PPM1H S1PR4 METTL23 PIGW TIPRL ITGA3
LINC01555 MNT COQ5 POLR3A UIMC1 EPC1 UQCRQ TRIB1 GABARAP NOC4L TEX14 MEMO1 CNTROB H1-10-AS1 TFE3 NME1-NME2 PNO1 CHPF AKAP1 ZNF384 MRPL10 TMEM14A RPS27 MROH8 SPRING1
COMTD1 UNC5CL HMGN4 DET1 CYB5D2 FUT2BP TROAP LINC00273 SLC30A6 RTN4 FSCN1 MFSD11 TP53 FIZ1 ZBED5 SH3GL1 LDAH PTGES3 LTBP4 SNORD12C SFXN3 VASP ACOT9 HNRNPAB GOLPH3
CWC25 SERTAD1 GRPEL2 MTERF4 CCDC137 SEC61G TMEM143 GCNT3 H4C16 VPS25 VSIR RPL27 NDUFB1 ACTG1 STAT5B ZNF165 MBNL1 LOC647323 IBA57 RAB10 CERK MTR CHMP1A C9orf85 YJU2
ARL6IP5 CGB1 H2AC11 TUT1 DNMBP METTL9 ZC3H12D ADGRF3 NEURL1 MIR3654 LOC100132352 PARP3 SNORD114-22 MRPL42 SNRPD3 MET SCO1 TMIGD1 BZW1 ZER1 PPP1R9B UBC NME1 ARRB2 IL4R
GTPBP2 PNPO TAGLN2 YTHDC2 SPNS1 EID3 HEXA ALDH16A1 EIF3J LGR4 IFT38 RHBDF2 FLJ42351 CDC73 BAX POLR2I CTNNB1 PPP1R13L ARIH1 AP2M1 HEXB TNPO3 CYP2S1 HAVCR1 SLC25A19
AMIGO2 SNORD95 BLVRB ADAT1 CIDEC TBC1D19 NIF3L1 NUP214 SELENOH NAA38 IGFLR1 MIR4648 TSPO2 RILP SRP68 RBSN H4C3 WDR59 CA9 NBPF1 EVI2B ZBTB1 MAPK7 H3C2 GSE1
GGA3 VPS35L MIR3178 LOC100289511 CTNNAL1 GPD1L AP1S1 SMARCC2 LYSMD1 PLEKHA7 GTPBP10 MAP3K3 EPHA2 SLC26A2 CALM3 TNC CACUL1 EWSR1 MIR4710 LAMC2 TMA16 PDE8A NEURL3 BHLHE40 DSTYK
ADSS1 RPL10 TSEN54 SLC2A4 DDX51 RSRC2 ATP5MC2 DNAJC27-AS1 STAT3 IQCH LINC00184 TARBP2 CCDC61 LOC100506469 DHX30 UPP1 TFB2M AP4E1 SNORA61 TMEM91 LRRC41 TRNAU1AP CCDC12 BABAM1 RBM14
ETV4 CSTF1 FSTL3 RPS14 CCDC191 PRR13 METTL26 PRNP SUPT4H1 CYTOR HNRNPLL SP3 VAMP1 DENND4A DNAAF19 MAGOHB DPH1 BDP1 HIRA CEACAM5 HHIPL2 BLOC1S2 ECPAS TRIM46 HADHA
LUC7L3 CCDC106 P4HTM MIR4479 MARS1 SEC11A ART4 MRPL3 AATF CTDNEP1 DNLZ QTMAN ESYT1 KPNB1 GCC2 TRIM52 PEAK1 C2CD3 STXBP4 EIF3K LOC286059 EEF2 USP4 POLDIP3 DUSP6
ERRFI1 MT1E CASD1 ZNF629 TIPARP-AS1 PXT1 RPL27A ACCS ALDH3A1 MT2A ALG3 MIR4756 OSBPL2 TIMM50 GID8 POLE3 CKS1B CEACAM18 JKAMP FNTB UBE2H ARL2-SNX15 SNX24 NIM1K TMEM156
CD109 TUBGCP3 AHNAK HSPA5 ABHD17B MED23 MAFF SIK1 PCBP2 MPDU1 FAM161A ANKZF1 RNASEH1 NOLC1 IKBKG PPP5C PEX3 ZBTB45 SRRM3 BPTF KCNN4 KLHL5 ORAI1 MIR423 WDR24
TOB1 EIF3A ASF1A CD63 RHOB NOSIP SLC25A28 VPS33A PPFIA3 LPXN ZNF764 UBE2Z PPP1CC GBP2 LOC344967 ZNF26 ZNF146 ARL6IP1 OPN3 PPBPP2 TIMM22 SERTAD4-AS1 ZBTB11 MIR3926-1 SNORD36B
PRKCE ZNF473 FAM220A MGST3 PDCL AURKA EPS8L2 APTX TMEM116 ATP5MJ KCNJ6 POU2F2 METTL25B CEP95 IRF3 LTA4H EIF4E2 PARD6A POLR1G MRPS16 MIR4276 PIP5K1A LOC440028 GH1 PSMD8
TMEM41B TATDN3 KLF10 RAB39B NOP14 PPP6R3 PART1 ZXDB MIR636 PTPN23 UBXN1 ATF4 HOXB9 MICAL2 ANKRD13B TEFM USP39 SNAPC5 EHD3 PTCD2 SHF RPS6KA1 TOMM22 LUC7L2 RPL37
LOC100505782 ICE2 SKP1 RPL8 MTFP1 CCDC159 RNU12 METTL21A ATP5MC1 MAPK6 MIR1908 CNTD1 RPTOR S100A2 MIR3652 KCTD11 SSH2 COXFA4L2 PPP6R1 AQR TNFAIP3 SCN1B RPL7A SUPV3L1
